B3GAT2
Homo sapiens, miEAA, miRTarBase mature

microRNAs (18):
hsa-miR-1178-5p hsa-miR-7157-5p hsa-miR-5692b hsa-miR-6792-3p hsa-miR-4691-5p hsa-miR-548n hsa-miR-766-3p hsa-miR-4326 hsa-miR-4530 hsa-miR-1182 hsa-miR-548l hsa-miR-135a-3p hsa-miR-4517 hsa-miR-6749-3p hsa-miR-4310 hsa-miR-5583-3p hsa-miR-338-3p hsa-miR-5692c
